RNA polymerase II, core complex
Candida tropicalis MYA-3404, Gene Ontology annotations

RNA polymerase II, one of three nuclear DNA-directed RNA polymerases found in all eukaryotes, is a multisubunit complex; typically it produces mRNAs, snoRNAs, and some of the snRNAs. Two large subunits comprise the most conserved portion including the catalytic site and share similarity with other eukaryotic and bacterial multisubunit RNA polymerases. The largest subunit of RNA polymerase II contains an essential carboxyl-terminal domain (CTD) composed of a variable number of heptapeptide repeats (YSPTSPS). The remainder of the complex is composed of smaller subunits (generally ten or more), some of which are also found in RNA polymerases I and III. Although the core is competent to mediate ribonucleic acid synthesis, it requires additional factors to select the appropriate template.

Identifier: GO:0005665
Synonyms: DNA-directed RNA polymerase II, core complex
Parent terms: is a nuclear DNA-directed RNA polymerase complex; part of RNA polymerase II, holoenzyme
Aspect: cellular component
Evidence codes: IEA electronic annotation

Genes annotated directly (1):
- RPB7 (DNA-directed RNA polymerase II subunit): part of, IEA
